Organism: Schizosaccharomyces pombe
Source: Gene Ontology annotations
Aspect: molecular function
Evidence codes: IBA biological aspect of ancestor; IDA direct assay; IEA electronic annotation

Genes annotated directly (1):
- pld1 (phospholipase D Pld1): enables, IDA PMID:20579106; IEA; IBA

GO term: D-type glycerophospholipase activity
A glycerophospholipase activity that cleaves the second phosphodiester bond between the phosphate and phospholipid, releasing a phosphatidic acid.
Identifier: GO:0004630
Synonyms: D-type phospholipase activity; phospholipase D activity
Parent terms: is a glycerophospholipase activity; is a phosphoric diester hydrolase activity
